iModulon: Unc-7 iModulon
Species: Acinetobacter baumannii AB5075
Database: iModulonDB, dataset precise139
Function: Uncharacterized iModulon 7
Category: Uncharacterized
Method: independent component analysis of an RNA expression compendium
Expression variance explained: 1.07%

Member genes:
- ABUW_1942: ribose-phosphate pyrophosphokinase [Amino acid transport and metabolism]
- ABUW_3508: hypothetical protein
